primary sex determination
Danio rerio, ZFIN single-gene phenotypes, by affected structure or process

The sex determination process that results in the initial specification of sexual status of an individual organism.

Identifier: GO:0007538
Parent terms: is a sex determination; part of multicellular organism development
Child terms with annotated genes: primary sex determination, germ-line (2)
Aspect: biological process

Genes whose perturbation gives this phenotype (2):
- ddx5 (DEAD-box helicase 5): (disrupted) ddx5<uy210/uy210> ZDB-PUB-200904-3
- nedd8 (NEDD8 ubiquitin like modifier): (disrupted) nedd8<ihb1227/ihb1227> ZDB-PUB-201002-170; (disrupted) nedd8<ihb1227/+> ZDB-PUB-201002-170

Further genes annotated to more specific terms (2):
gdf9, dmrt1
